protein binding (part 44 of 61)
Homo sapiens, Gene Ontology annotations

Binding to a protein.

Identifier: GO:0005515
Synonyms: protein amino acid binding
Parent terms: is a binding
Child terms with annotated genes: SNARE binding (98); opsonin binding (21); complement binding (25); farnesylated protein binding (1); G-protein alpha-subunit binding (31); fibronectin binding (29); p53 binding (71); opsin binding (5); dystroglycan binding (12); signaling receptor binding (1356); calmodulin binding (123); lamin binding (17); profilin binding (12); beta-catenin binding (105); cytoskeletal protein binding (962); transcription factor binding (592); Wnt-protein binding (31); growth factor binding (128); enzyme binding (2112); protein domain specific binding (603); cytokine binding (142); clathrin binding (47); cyclin binding (32); hemoglobin binding (9); GTP-dependent protein binding (24); beta-2-microglobulin binding (11); kininogen binding (2); heat shock protein binding (133); translation initiation factor binding (33); G-protein beta-subunit binding (24); G-protein gamma-subunit binding (2); haptoglobin binding (2); ubiquitin-like protein binding (112); copper-dependent protein binding (2); GTPase activating protein binding (12); apolipoprotein binding (18); very-low-density lipoprotein particle binding (5); inhibin binding (4); nodal binding (6); co-receptor binding (13); histone binding (172); identical protein binding (2226); X11-like protein binding (1); ATP-dependent protein binding (7); SMC family protein binding (1); laminin binding (25); proteoglycan binding (40); angiostatin binding (4); phosphatidylinositol 3-kinase binding (27); insulin binding (5); insulin receptor substrate binding (13); transmembrane transporter binding (148); S100 protein binding (14); alpha-catenin binding (11); gamma-catenin binding (12); dynein light chain binding (9); dynein heavy chain binding (14); dynein intermediate chain binding (37); TRAIL binding (5); SMAD binding (79)
Aspect: molecular function
Further genes annotated only to more specific terms: 1014
Evidence codes: IDA direct assay; IMP mutant phenotype; IPI physical interaction; ISS sequence or structural similarity; TAS traceable author statement

Genes annotated directly, continued:
- TIMM9: enables, IPI with TIMM10 (occurs in nucleus; occurs in mitochondrion) PMID:14726512; IPI with TIMM10 (occurs in nucleus; occurs in mitochondrion) PMID:30021884; IPI with TIMM10 (occurs in nucleus; occurs in mitochondrion) PMID:33961781; IPI with TIMM10 (occurs in nucleus; occurs in mitochondrion) PMID:40205054
- ATP8A2: enables, IPI with CDC50A PMID:31397519
- TMF1: enables, IPI with NR3C1 PMID:20195357; IPI with CMTM5 PMID:32296183
- EGR4: enables, IPI with BAG3 PMID:32296183; IPI with ABI2 PMID:32296183
- SLC8A1: enables, IPI with ANK2 PMID:16292983; IPI with ANO6 PMID:25589784; IPI with S100A1 PMID:31837246; IPI with S100A5 PMID:31837246
- DEXI (Dexi homolog): enables, IPI with BMP10 PMID:32296183; IPI with C3orf52 PMID:32296183; IPI with SGTB PMID:32296183; IPI with UBQLN1 PMID:32296183; 6 more
- BTN3A2 (butyrophilin subfamily 3 member A2): enables, IPI with BTN3A1 PMID:29339503; IPI with CLDN2 PMID:32296183; IPI with OPTN PMID:32814053; IPI with BTN3A1 PMID:33961781
- FRMPD3: enables, IPI with PTEN PMID:36115835; IPI with RPS6KA1 PMID:36115835
- WDR83OS: enables, IPI with ZNF534 PMID:32296183; IPI with CCDC47 (occurs in endoplasmic reticulum membrane) PMID:32814900; IPI with CCDC47 (occurs in endoplasmic reticulum membrane) PMID:35271311
- MPZL2: enables, IPI with MPZL3 PMID:21982860; IPI with MPZL3 PMID:32822567
- LTF: enables, IPI with UniProtKB:P27958-PRO_0000037570 PMID:12522210; IPI with UniProtKB:P62157 PMID:1544444; IPI with EPPIN PMID:17567961; IPI with UniProtKB:P27958-PRO_0000037573 PMID:25193851; 8 more
- GPN2: enables, IPI with GPN1 PMID:28514442; IPI with GPN1 PMID:32296183; IPI with KLF11 PMID:32814053; IPI with GPN1 PMID:33961781; 1 more
- SAMM50: enables, IPI with CHCHD3 PMID:21081504; IPI with CHCHD3 PMID:25416956; IPI with DNM1L PMID:27059175; IPI with MFN2 PMID:27059175; 4 more
- PRKG1: enables, IPI with RGS2 PMID:14608379; IPI with IRAG1 PMID:16990611; IPI with PDE5A PMID:18757735; IPI with BMPR2 PMID:19424179; 11 more
- OR2L13: enables, IPI with ZP3 PMID:19945174
- PPIL2: enables, IPI with BSG PMID:15946952; IPI with ZNF830 PMID:22365833; IPI with TRIM23 PMID:25416956; IPI with DCAF10 PMID:33961781; 1 more
- WFS1: enables, IPI with ATP1B1 PMID:17947299; IPI with TERF1 PMID:21044950; IPI with ATP6V1A PMID:23035048; IPI with ATP2A2 PMID:25274773; 458 more
- KLK6: enables, IPI with SERPINA3 PMID:12709365; IPI with SERPINC1 PMID:12878203; IPI with SERPINA1 PMID:12878203; IPI with SERPINF2 PMID:12878203; 148 more
- SHC1: enables, IPI with GRB2 PMID:10356320; IPI with UniProtKB:P16573 PMID:11694516; IPI with GRB2 PMID:11827484; IPI with APP PMID:11877420; 84 more
- RAD18: enables, IPI with HLTF PMID:18316726; IPI with HLTF PMID:18719106; IPI with UBE2A PMID:19549727; IPI with UBE2B PMID:19549727; 24 more
- CRELD1 (CRELD disulfide isomerase 1): enables, IPI with ADRA1A PMID:20508391; IPI with NDUFV2 PMID:32814053; IPI with JPH3 PMID:32814053
- BIRC5: enables, IPI with CDK1 PMID:11069302; IPI with CASP9 PMID:11069302; IPI with UniProtKB:P53352 PMID:11516652; IPI with LAMTOR5 PMID:12773388; 56 more
- MYOM1: enables, IPI with DYSF PMID:23414517; IPI with TRIM23 PMID:32296183; IPI with KRTAP1-1 PMID:32296183; IPI with KRT31 PMID:32296183; 5 more
- LRIG1: enables, IPI with EGFR PMID:15282549; IPI with ERBB2 PMID:15282549; IPI with ERBB3 PMID:15282549; IPI with CBL PMID:15282549; 9 more
- PSMD6: enables, IPI with PSMD4 PMID:16990800; IPI with UBQLN1 PMID:25416956; IPI with CMTM7 PMID:32296183; IPI with GORASP2 PMID:32296183; 4 more
- FADS2: enables, IPI with NOTCH2NLC PMID:32296183; IPI with KRT31 PMID:32296183; IPI with KRT40 PMID:32296183; IPI with ZNF655 PMID:32296183
- EPHB6: enables, IPI with HSP90AB1 PMID:22939624; IPI with TCF4 PMID:25416956; IPI with REL PMID:25416956; IPI with INCA1 PMID:25416956; 45 more
- CCL21: enables, IPI with PDPN PMID:14978162; IPI with CXCL14 PMID:28381538; IPI with PF4 PMID:28381538; IPI with CXCL10 PMID:28381538; 12 more
- SMARCB1: enables, IPI with SMARCA4 PMID:10078207; IPI with UniProtKB:P06789 PMID:10365963; IPI with SMARCA4 PMID:12368262; IPI with UniProtKB:P04585-PRO_0000042447 PMID:14963118; 63 more
- AIF1L: enables, IPI with TSEN15 PMID:32296183; IPI with LHX3 PMID:32296183
- C4orf17: enables, IPI with NCK2 PMID:32296183; IPI with GRN PMID:32296183; IPI with LONRF1 PMID:32296183; IPI with ZNF417 PMID:32296183; 2 more
- BLVRB: enables, IPI with ANXA10 PMID:32296183
- LYN: enables, IPI with PDE4A PMID:11306681; IPI with PPP1R15A PMID:11517336; IPI with BANK1 PMID:11782428; IPI with UniProtKB:O92972 PMID:14993658; 55 more
- EDRF1: enables, IPI with EXOC5 PMID:25416956; IPI with SYCE1 PMID:25416956; IPI with TCF12 PMID:25416956; IPI with PHYH PMID:32814053; 5 more
- TOP2B: enables, IPI with TOP2A PMID:10473615; IPI with TP53 PMID:10666337; IPI with HDAC1 PMID:11062478; IPI with HDAC2 PMID:11062478; 4 more
- RIPPLY1: enables, IPI with REL PMID:25416956; IPI with TRAF2 PMID:25416956; IPI with HDAC7 PMID:25416956; IPI with RBPMS PMID:25416956; 39 more
- HLA-DQA2: enables, IPI with LHFPL5 PMID:32296183
- MAT1A: enables, IPI with MAT2A PMID:28514442; IPI with MAT2A PMID:32296183; IPI with APP PMID:32814053; IPI with HTT PMID:32814053; 2 more
- TCF12: enables, IPI with ID2 PMID:16549780; IPI with RUNX1T1 PMID:16803958; IPI with ID2 PMID:19321746; IPI with TAL1 PMID:19497860; 110 more
- COBL: enables, IPI with PACSIN1 PMID:20936779; IPI with PACSIN1 PMID:31413325; IPI with ALAS1 PMID:32296183; IPI with PACSIN2 PMID:32296183; 4 more
- CFLAR (CASP8 and FADD like apoptosis regulator): enables, IPI with DEDD2 PMID:11741985; IPI with CASP8 PMID:12887920; IPI with CASP10 PMID:12887920; IPI with CASP8 PMID:17047155; 12 more
- HSD3B1 (hydroxy-delta-5-steroid dehydrogenase, 3 beta- and steroid delta-isomerase 1): enables, IPI with AQP6 PMID:32296183; IPI with SLC16A13 PMID:32296183; IPI with TMEM14B PMID:32296183; IPI with GSN PMID:32814053; 4 more
- PSMB11 (proteasome subunit beta 11): enables, IPI with HGS PMID:32296183; IPI with TLX3 PMID:32296183; IPI with PROP1 PMID:32296183; IPI with PITX1 PMID:32296183; 1 more
- NAB2: enables, IPI with NEDD9 PMID:21516116; IPI with ZMYND19 PMID:21516116; IPI with UniProtKB:G2XKQ0 PMID:25416956; IPI with PHF1 PMID:25416956; 90 more
- RSRP1: enables, IPI with CLK3 PMID:16189514; IPI with CLK2 PMID:25416956; IPI with CLK3 PMID:25416956; IPI with CLK2 PMID:31515488; 5 more
- RAB22A: enables, IPI with EEA1 PMID:11870209; IPI with APPL2 PMID:16189514; IPI with EEA1 PMID:20534488; IPI with APPL2 PMID:25416956; 3 more
- PDHX: enables, IPI with DLD PMID:16263718; IPI with DLD PMID:16442803; IPI with AGTRAP PMID:21516116; IPI with AGTRAP PMID:25416956; 7 more
- ABCB4: enables, IPI with RACK1 PMID:19674157
- WDFY4: enables, IPI with OPTN PMID:32814053
- SLC9A8: enables, IPI with UniProtKB:Q6FHY5 PMID:32296183
- CGGBP1: enables, IPI with SDCBP PMID:25416956; IPI with GLRX3 PMID:25416956; IPI with REL PMID:25416956; IPI with FAM124A PMID:25416956; 16 more
- DDX49: enables, IPI with PAGE1 PMID:32296183; IPI with STX1A PMID:32296183; IPI with PAGE1 PMID:33961781
- ATG5: enables, IPI with ATG12 PMID:11096062; IPI with RIGI PMID:17709747; IPI with MAVS PMID:17709747; IPI with WDFY3 PMID:20417604; 38 more
- NUP98: enables, IPI with SEC13 PMID:15146057; IPI with NUP43 PMID:15146057; IPI with NUP133 PMID:15146057; IPI with RAE1 PMID:17172455; 20 more
- CLNS1A: enables, IPI with PRMT5 PMID:11756452; IPI with SNRPB PMID:16087681; IPI with UniProtKB:Q8BUV6 PMID:16087681; IPI with LSM10 PMID:16087681; 51 more
- DBNL (drebrin like): enables, IPI with SH2D4A PMID:16189514; IPI with SH3BP2 PMID:17306257; IPI with SH2D4A PMID:19060904; IPI with ACD PMID:21044950; 11 more
- FCHO1: enables, IPI with UniProtKB:A7BFV9 PMID:19713939; IPI with PTK6 PMID:25416956; IPI with LGALS14 PMID:25416956; IPI with EXOSC5 PMID:25416956; 3 more
- MYH7B: enables, IPI with SMYD1 PMID:23455924; IPI with PITX1 PMID:32296183; IPI with TLE5 PMID:32296183; IPI with ETFDH PMID:32296183; 3 more
- CRK: enables, IPI with PDGFRA PMID:10733900; IPI with IRS4 PMID:11316748; IPI with ABL1 PMID:12384576; IPI with BCAR1 PMID:12799422; 120 more
- IL18BP: enables, IPI with IL6R PMID:32822567
- THRSP: enables, IPI with INCA1 PMID:32296183; IPI with TEPSIN PMID:32296183; IPI with ZMYND12 PMID:32296183
- BAG1: enables, IPI with TRIM23 PMID:19060904; IPI with HSPA8 PMID:19800331; IPI with UniProtKB:P0DMV8 PMID:24318877; IPI with UniProtKB:P0DMV9 PMID:24318877; 18 more
- ZAP70: enables, IPI with LCK PMID:10318843; IPI with CD247 PMID:10704231; IPI with CD247 PMID:10752619; IPI with CD3E PMID:11855827; 24 more
- MARCHF5 (membrane associated ring-CH-type finger 5): enables, IPI with DNM1L PMID:16874301; IPI with DENR PMID:16874301; IPI with UBC PMID:16874301; IPI with FIS1 PMID:16874301; 30 more
- DDX42: enables, IPI with SF3A2 PMID:17332742; IPI with TP53BP2 PMID:19377511; IPI with SF3B4 PMID:22365833; IPI with SF3B4 PMID:35271311; 2 more
- TEKT1 (tektin 1): enables, IPI with SDCBP PMID:25416956; IPI with CHD2 PMID:25416956; IPI with VCL PMID:25416956; IPI with PRKAG1 PMID:25416956; 27 more
- PLEKHS1: enables, IPI with GRB2 PMID:25814554; IPI with PIK3R3 (occurs in cytosol) PMID:25814554; IPI with PBLD PMID:28514442; IPI with PDCD10 PMID:32296183; 10 more
- EIF3I (eukaryotic translation initiation factor 3 subunit I): enables, IPI with EIF3B (occurs in cytoplasm) PMID:14688252; IPI with EIF3G PMID:17094969; IPI with EIF3G PMID:18599441; IPI with EIF3B (occurs in cytoplasm) PMID:18599441; 12 more
- SKI: enables, IPI with NCOR1 (occurs in nucleus) PMID:10049357; IPI with UniProtKB:Q60974 PMID:10049357; IPI with SIN3A PMID:10049357; IPI with SMAD4 (occurs in nucleus) PMID:12419246; 30 more
- SPACA1: enables, IPI with SERTM1 PMID:32296183; IPI with CD72 PMID:32296183; IPI with PLN PMID:32296183; IPI with ATP6V0C PMID:32296183; 22 more
- OXCT2: enables, IPI with MCCC1 PMID:28514442; IPI with MCCC1 PMID:33961781
- HECW2: enables, IPI with FZR1 PMID:24163370; IPI with ENTREP1 PMID:28514442; IPI with ENTREP1 PMID:33961781; IPI with ENTREP1 PMID:34927784
- AJUBA: enables, IPI with SFN PMID:15778465; IPI with LATS2 PMID:16413547; IPI with SNAI1 PMID:18331720; IPI with GFI1 PMID:18805794; 24 more
- RP1: enables, IPI with UniProtKB:Q04859 PMID:21148103
- PABPN1: enables, IPI with SNW1 PMID:11371506; IPI with NUDT21 PMID:15169763; IPI with SETX PMID:19515850; IPI with SNW1 PMID:20467437; 3 more
- GATM: enables, IPI with SCGB1A1 PMID:32814053; IPI with GRB10 PMID:32814053; IPI with ITGB3BP PMID:32814053; IPI with TNFAIP1 PMID:32814053; 9 more
- EGR1: enables, IPI with CDKN2A PMID:19057511; IPI with CTNNB1 (occurs in nucleus) PMID:21743491
- CSAG2 (CSAG family member 2): enables, IPI with SIRT1 (occurs in nucleus) PMID:32761762
- AP1G2: enables, IPI with RABEP1 PMID:12505986; IPI with UniProtKB:P03139-1 PMID:23851574; IPI with UPK3B PMID:33961781; IPI with UPK3B PMID:40205054
- RGL2: enables, IPI with HRAS PMID:20936779; IPI with NOTCH2NLA PMID:25416956; IPI with CYSRT1 PMID:32296183; IPI with KRTAP10-8 PMID:32296183; 5 more
- PHF11: enables, IPI with SDCBP PMID:32296183; IPI with NUTF2 PMID:32296183; IPI with TRIM41 PMID:32296183; IPI with TEKT4 PMID:32296183; 1 more
- ELOA2: enables, IPI with ZCCHC10 PMID:25416956; IPI with CHD2 PMID:32296183; IPI with HSF2BP PMID:32296183; IPI with ZNF23 PMID:32296183; 5 more
- ADCYAP1: enables, IPI with ADCYAP1R1 PMID:17470806; IPI with CLU (occurs in cytoplasm) PMID:25451228; IPI with APP PMID:32814053
- MAOB: enables, IPI with MAOA (occurs in nucleus) PMID:28514442; IPI with MAOA (occurs in nucleus) PMID:30021884; IPI with COX20 PMID:32296183; IPI with RHBDD2 PMID:32296183; 18 more
- KRT3: enables, IPI with UniProtKB:G4XUV3 PMID:32296183; IPI with HGS PMID:32296183; IPI with OIP5 PMID:32296183; IPI with KRT34 PMID:32296183; 35 more
- INTS3: enables, IPI with POLR2A PMID:16239144; IPI with NBN PMID:19683501; IPI with NABP1 PMID:19683501; IPI with NABP2 PMID:19683501; 4 more
- HAUS1: enables, IPI with HAUS6 PMID:19369198; IPI with HAUS4 PMID:19369198; IPI with HAUS6 PMID:20360068; IPI with HAUS4 PMID:20360068; 109 more
- IDH3B: enables, IPI with IDH3A PMID:31515270
- STRADB: enables, IPI with STK11 (occurs in cytoplasm) PMID:14676191; IPI with CAB39 (occurs in nucleus) PMID:14676191; IPI with STK11 (occurs in cytoplasm) PMID:20562859; IPI with CAB39 (occurs in nucleus) PMID:23414517; 7 more
- KMO: enables, IPI with HTT PMID:32814053
- SH2B2: enables, IPI with CBL PMID:15737992; IPI with CBL PMID:18273061; IPI with USP2 PMID:32296183; IPI with HCK PMID:32296183; 16 more
- KCNH2: enables, IPI with YWHAE PMID:11953308; IPI with YWHAH PMID:11953308; IPI with CANX PMID:16361248; IPI with CAV1 PMID:18923542; 4 more
- MIF: enables, IPI with BNIPL PMID:12681488; IPI with MIF PMID:17526494; IPI with BCL2L11 PMID:18677096; IPI with NTAQ1 PMID:25416956; 3 more
- BUD13: enables, IPI with GPKOW PMID:22365833; IPI with RBMX2 PMID:22365833; IPI with GPKOW PMID:25416956; IPI with GPKOW PMID:28514442; 7 more
- ELL: enables, IPI with PPP1CA PMID:19389623; IPI with SNF8 PMID:19819239; IPI with ICE2 PMID:21729782; IPI with ICE2 PMID:22195968; 3 more
- TCP11L1: enables, IPI with TBX6 PMID:32296183; IPI with TRIM21 PMID:32296183; IPI with PAX6 PMID:32296183; IPI with MAGEA12 PMID:32296183; 16 more
- ERC2 (ELKS/RAB6-interacting/CAST family member 2): enables, IPI with PPFIA3 PMID:12923177; IPI with PPFIA2 PMID:12923177; IPI with PPFIA4 PMID:12923177; IPI with PPFIA1 PMID:12923177; 1 more
- SACK1F: enables, IPI with CSNK1A1 (occurs in membrane) PMID:29789297
- DZIP1L: enables, IPI with CBY2 PMID:25416956; IPI with CEP76 PMID:25416956; IPI with CBY2 PMID:27107012; IPI with SEPTIN2 PMID:28530676; 11 more
- PLEKHO2: enables, IPI with CCNC PMID:32296183
- TEX55: enables, IPI with HTT PMID:32814053
- TM4SF19: enables, IPI with TSNARE1 PMID:32296183; IPI with SMIM1 PMID:32296183; IPI with GET1 PMID:32296183; IPI with GOSR2 PMID:32296183; 31 more
- INKA1: enables, IPI with PAK5 PMID:25416956; IPI with PAK5 PMID:31515488; IPI with GPANK1 PMID:32296183; IPI with PAK4 PMID:32296183; 10 more
- JMJD4: enables, IPI with UniProtKB:P62805 PMID:24360279; IPI with ETF1 PMID:24486019
- ELAVL2: enables, IPI with IGF2BP1 PMID:17289661; IPI with TFF2 PMID:32814053; IPI with GEMIN8 PMID:32814053; IPI with DYRK1A PMID:36950384
- CCDC13: enables, IPI with CEP290 PMID:24816561; IPI with PCNT PMID:24816561; IPI with PCM1 PMID:24816561; IPI with CEP131 PMID:24816561; 46 more
- HAX1: enables, IPI with IL1A PMID:11554782; IPI with IL1A PMID:16971486; IPI with PHB2 (occurs in mitochondrion) PMID:17008324; IPI with HTT PMID:17500595; 19 more
- AGFG1: enables, IPI with NXF3 PMID:11545741; IPI with VAMP7 PMID:18775314; IPI with POLE2 PMID:25416956; IPI with NYAP2 PMID:25416956
- FBXL15: enables, IPI with WWP2 PMID:21572392; IPI with SMURF2 PMID:21572392; IPI with SMURF1 PMID:21572392
- ZNF662: enables, IPI with TRAF2 PMID:25416956; IPI with TRAF1 PMID:25416956; IPI with H1-3 PMID:28514442; IPI with MDFI PMID:32296183; 3 more
- BTN1A1: enables, IPI with UniProtKB:Q6FHY5 PMID:32296183; IPI with MOSPD2 PMID:32296183
- BEX1: enables, IPI with TEX11 PMID:25416956; IPI with MDFI PMID:25416956; IPI with CYSRT1 PMID:32296183; IPI with KRT34 PMID:32296183; 9 more
- ASB7 (ankyrin repeat and SOCS box containing 7): enables, IPI with CUL5 PMID:16325183; IPI with RNF7 PMID:16325183; IPI with CUL5 PMID:21145461; IPI with HMBOX1 PMID:25416956; 11 more
- TNNC2: enables, IPI with TNNI3 PMID:25416956; IPI with TNNI3 PMID:25910212; IPI with TBC1D1 PMID:32296183; IPI with TBC1D1 PMID:40205054
- ATPSCKMT: enables, IPI with UniProtKB:Q6FHY5 PMID:32296183
- ARHGAP9: enables, IPI with GRB2 PMID:25416956; IPI with FHL2 PMID:25416956; IPI with GOLGA6L9 PMID:32296183; IPI with CYSRT1 PMID:32296183; 7 more
- FGF19: enables, IPI with KLB PMID:18829467; IPI with KL PMID:18829467
- SNAPIN (SNAP associated protein): enables, IPI with LRP12 PMID:12809483; IPI with BLOC1S1 PMID:15102850; IPI with BLOC1S2 (occurs in BLOC-1 complex) PMID:15102850; IPI with DTNBP1 (occurs in BLOC-1 complex) PMID:15102850; 65 more
- PRB3: enables, IPI with GET3 PMID:32296183; IPI with PPIF PMID:32296183; IPI with FASTKD4 PMID:32296183; IPI with PBX3 PMID:32296183; 2 more
- PLA2G4C: enables, IPI with HTT PMID:32814053
- NCAPD3: enables, IPI with NCAPH2 PMID:17268547; IPI with BRD4 PMID:23728299; IPI with NCAPH2 PMID:26496610; IPI with GAPDH PMID:29028794; 2 more
- DNER: enables, IPI with UniProtKB:P22892 PMID:11950833; IPI with PDLIM7 PMID:32296183
- TGS1: enables, IPI with FBL PMID:21522132; IPI with NOP58 PMID:21522132; IPI with FBL PMID:28514442; IPI with ZNF76 PMID:32296183; 4 more
- NCKAP5: enables, IPI with NCK1 PMID:17474147; IPI with NCK1 PMID:33961781
- P4HB: enables, IPI with UBQLN1 PMID:12095988; IPI with MTTP PMID:16478722; IPI with TAP1 PMID:17055437; IPI with HM13 PMID:19942855; 58 more
- HTR1B: enables, IPI with MDFI PMID:24722188; IPI with MDFI PMID:25416956; IPI with MDFI PMID:25910212; IPI with ACTN2 PMID:32296183; 2 more
- KCMF1 (potassium channel modulatory factor 1): enables, IPI with UBR4 PMID:33961781; IPI with UBR4 PMID:38297121; IPI with UBR4 PMID:40205054
- PHF5A: enables, IPI with SF3A2 PMID:17332742; IPI with SF3A2 PMID:24981860; IPI with SF3B1 PMID:27720643; IPI with SF3B3 PMID:27720643; 7 more
- FGF12: enables, IPI with SCN5A PMID:22705208; IPI with DCTD PMID:25416956; IPI with COIL PMID:25416956; IPI with IKZF1 PMID:25416956; 13 more
- EEF1A2: enables, IPI with UniProtKB:P59595 PMID:18448518; IPI with LRRK2 PMID:19559761; IPI with ABTB1 PMID:25416956; IPI with TBXAS1 PMID:28514442; 16 more
- F2RL1: enables, IPI with UniProtKB:P29066 (occurs in endosome; occurs in plasma membrane) PMID:10725339; IPI with CBL PMID:15708858; IPI with COPS5 PMID:16410250; IPI with F3 PMID:16959886; 6 more
- ATG9A: enables, IPI with SUPT20H PMID:19893488; IPI with TBK1 PMID:21903422; IPI with TBC1D5 PMID:24603492; IPI with AP2M1 PMID:24603492; 51 more
- SETDB1: enables, IPI with DNMT3A (occurs in euchromatin) PMID:16682412; IPI with AKT1 (occurs in nucleus) PMID:17577629; IPI with MPHOSPH8 PMID:20871592; IPI with ZNF274 PMID:21170338; 127 more
- RTCA: enables, IPI with OTX2 PMID:32296183
- DEPTOR: enables, IPI with MTOR PMID:19446321; IPI with UniProtKB:P42346 PMID:19446321; IPI with TRAF1 PMID:25416956; IPI with CCDC110 PMID:25416956; 3 more
- GNG3: enables, IPI with GNB5 PMID:25733868; IPI with SCN8A PMID:26900580; IPI with TRIM74 PMID:32296183; IPI with NTAQ1 PMID:32296183; 1 more
- GPSM1: enables, IPI with INSC PMID:16458856; IPI with FRMPD1 PMID:18566450; IPI with INSC PMID:22074847; IPI with KANK2 PMID:25416956; 14 more
- CRIPTO (cripto, EGF-CFC family member): enables, IPI with ACVR1B PMID:12919325
- PDIA5: enables, IPI with KRTAP10-7 PMID:25416956; IPI with MDFI PMID:25416956; IPI with KRTAP1-3 PMID:32296183; IPI with MYDGF PMID:33961781
- YARS1: enables, IPI with UniProtKB:P19712-PRO_0000038050 PMID:24965446; IPI with PARP1 PMID:25533949; IPI with PIAS1 PMID:32814053; IPI with ZNF20 PMID:32814053; 16 more
- SRGAP1: enables, IPI with YWHAZ PMID:15161933; IPI with HTT PMID:17500595; IPI with ARHGEF7 PMID:25150978; IPI with YWHAZ PMID:28514442; 2 more
- CRHR2: enables, IPI with CRH PMID:20966082; IPI with UCN3 PMID:20966082; IPI with MALL PMID:32296183; IPI with RAMP3 (occurs in plasma membrane) PMID:39083597
- RPS14: enables, IPI with TAF9 PMID:16189514; IPI with TAF9 PMID:16713569; IPI with UniProtKB:P19712-PRO_0000038050 PMID:24965446; IPI with PSMD9 PMID:25009770; 10 more
- NACA: enables, IPI with TXLNA PMID:21903422; IPI with APP PMID:32814053; IPI with UNG PMID:32814053
- CLCN4: enables, IPI with ABHD5 PMID:32296183
- RSRC1: enables, IPI with LUC7L3 PMID:15798186; IPI with SRSF1 PMID:15798186; IPI with RBM39 PMID:15798186; IPI with JMJD6 PMID:23455924; 8 more
- TJP2: enables, IPI with SCRIB PMID:15975580; IPI with UBN1 PMID:18823282; IPI with LASP1 (occurs in nucleus; occurs in focal adhesion) PMID:22665060; IPI with AFDN (occurs in intestinal epithelial cell) PMID:23885123; 83 more
- PROP1: enables, IPI with TLE5 PMID:23732115; IPI with PSMB11 PMID:32296183; IPI with METTL15 PMID:32296183; IPI with CYSRT1 PMID:32296183; 53 more
- NAMPT: enables, IPI with FTL PMID:18486613; IPI with MT-ND1 PMID:18486613; IPI with IFITM3 PMID:18486613; IPI with USP49 PMID:32296183
- LRSAM1: enables, IPI with UniProtKB:Q61187 PMID:15256501; IPI with TSG101 PMID:16189514; IPI with ATXN1 PMID:16713569; IPI with TSG101 PMID:18077552; 17 more
- XRCC4: enables, IPI with LIG4 PMID:11702069; IPI with APTX PMID:15380105; IPI with PNKP PMID:15385968; IPI with IFFO1 PMID:16189514; 63 more
- KIAA0319L: enables, IPI with RTN4R PMID:20697954; IPI with RTN4R (occurs in cytoplasm) PMID:20697954; IPI with SIAH1 PMID:25416956
- POM121: enables, IPI with AGR2 PMID:16189514; IPI with TEX11 PMID:16189514; IPI with RBPMS PMID:16189514; IPI with FXR2 PMID:21516116; 37 more
- ERN1: enables, IPI with TRAF2 PMID:11278723; IPI with TAOK3 PMID:11278723; IPI with COPS5 PMID:15234121; IPI with SYVN1 PMID:18369366; 47 more
- TINF2: enables, IPI with TERF1 PMID:11701125; IPI with POT1 PMID:12768206; IPI with TERF1 PMID:15133513; IPI with TERF1 PMID:15181449; 85 more
- HPN: enables, IPI with UniProtKB:Q7TDY3 PMID:15614436; IPI with SERPINE2 PMID:19911255; IPI with GLP1R PMID:23864651; IPI with UPK2 PMID:32296183; 2 more
- KRTAP10-9: enables, IPI with UniProtKB:A1L3X4 PMID:25416956; IPI with UniProtKB:A6NFR6-4 PMID:25416956; IPI with KIF9 PMID:25416956; IPI with BCL6B PMID:25416956; 259 more
- TBXA2R: enables, IPI with PRDX4 PMID:17644091; IPI with RPGRIP1L PMID:19464661; IPI with KCNMA1 PMID:20959415
- EPHA3: enables, IPI with EFNA1 PMID:11519828; IPI with EFNA3 PMID:11519828; IPI with EFNA4 PMID:11519828; IPI with EFNA5 PMID:11519828; 9 more
- TENT5D: enables, IPI with C1orf94 PMID:25416956; IPI with PTPN3 PMID:32296183; IPI with MSX2 PMID:32296183; IPI with ARID5A PMID:32296183; 8 more
- SERPINA10: enables, IPI with F10 PMID:20427285; IPI with PROZ PMID:20427285; IPI with MIA3 PMID:33961781; IPI with MIA3 PMID:40205054
- SRP19: enables, IPI with SRP68 PMID:24700861; IPI with SRP68 PMID:33961781; IPI with SRP68 PMID:35271311
- VDAC3 (voltage dependent anion channel 3): enables, IPI with VDAC1 (occurs in nucleus; occurs in mitochondrion) PMID:29128334; IPI with VDAC1 (occurs in nucleus; occurs in mitochondrion) PMID:30021884; IPI with VDAC2 (occurs in nucleus) PMID:30021884; IPI with VDAC1 (occurs in nucleus; occurs in mitochondrion) PMID:35271311; 1 more
- CSHL1: enables, IPI with CFTR PMID:35156780
- DOP1B: enables, IPI with SNX3 PMID:30213940; IPI with ATP9A PMID:30213940; IPI with MON2 PMID:30213940
- NGLY1: enables, IPI with RAD23B PMID:15358861; IPI with RAD23B PMID:22119785; IPI with TRAFD1 PMID:25416956; IPI with RAD23A PMID:25416956; 29 more
- APBA1: enables, IPI with PSEN1 PMID:11083918; IPI with PSEN1 PMID:16007100; IPI with FSBP PMID:20531236; IPI with CASK PMID:21763699; 324 more
- GAD2: enables, IPI with GAD1 PMID:10671565; IPI with ARL6IP1 PMID:25416956; IPI with AGTRAP PMID:25416956; IPI with MAL2 PMID:25416956; 42 more
- CCDC184: enables, IPI with TRAF5 PMID:25416956; IPI with STX11 PMID:25416956; IPI with GPANK1 PMID:25416956; IPI with PBLD PMID:25416956; 13 more
- MAVS: enables, IPI with FADD PMID:16127453; IPI with RIGI PMID:16177806; IPI with IKBKE PMID:16177806; IPI with RIGI PMID:16585524; 104 more
- PSTPIP1: enables, IPI with PTPN12 PMID:11971877; IPI with FASLG PMID:16318909; IPI with MEFV PMID:17964261; IPI with DNM2 PMID:18480402; 56 more
- RAB36: enables, IPI with HSF2BP PMID:32296183
- FIP1L1 (factor interacting with PAPOLA and CPSF1): enables, IPI with NUDT21 PMID:15937220; IPI with CPSF4 PMID:16189514; IPI with AHCYL1 PMID:19224921; IPI with NAA10 PMID:25416956; 6 more
- MAK16: enables, IPI with FRMD6 PMID:28514442; IPI with FRMD6 PMID:32296183; IPI with LIN7B PMID:32296183
- ADSS2 (adenylosuccinate synthase 2): enables, IPI with SMYD1 PMID:23455924; IPI with SMYD1 PMID:24981860; IPI with ADSS1 PMID:28514442; IPI with SMYD1 PMID:28514442; 3 more
- SFI1: enables, IPI with CETN2 PMID:16956364; IPI with PPP1CA PMID:19389623; IPI with MAD2L2 PMID:25416956; IPI with CETN2 PMID:35271311
- RANGRF: enables, IPI with ZNF266 PMID:28514442; IPI with GSN PMID:32814053; IPI with LAMP2 PMID:32814053; IPI with FGFR3 PMID:32814053; 7 more
- XBP1: enables, IPI with XBP1 PMID:16461360; IPI with ATF6 PMID:20102225; IPI with CREBZF PMID:20102225; IPI with ATF6 PMID:23661758; 8 more
- ARFIP2: enables, IPI with RAC1 PMID:11346801; IPI with ITGB3BP PMID:16189514; IPI with AGTRAP PMID:21516116; IPI with RAC1 PMID:21988832; 63 more
- SELENOF: enables, IPI with RDH11 PMID:29410696
- PIK3R6: enables, IPI with PDE3B PMID:21393242
- RCCD1: enables, IPI with KDM8 PMID:24981860; IPI with KDM8 PMID:33961781; IPI with KDM8 PMID:40205054
- DCTN4: enables, IPI with ATP7B PMID:16554302; IPI with GOLGA2 PMID:21516116; IPI with MTUS2 PMID:21516116; IPI with GOLGA2 PMID:25416956; 6 more
- NFATC2: enables, IPI with FOXP3 PMID:16873067; IPI with UniProtKB:Q99JB6 PMID:17377532; IPI with PPP3CA, HOMER3 PMID:18218901; IPI with HOMER2 PMID:18218901; 9 more
- RNF114: enables, IPI with UBE2D1 PMID:19549727; IPI with UBE2D2 PMID:19549727; IPI with XAF1 PMID:32296183; IPI with UBE2K PMID:32814053; 7 more
- B3GNT7: enables, IPI with GPR152 PMID:32296183
- GDA: enables, IPI with DLG4 PMID:36115835; IPI with APBA1 PMID:36115835; IPI with TJP1 PMID:36115835; IPI with DLG1 PMID:36115835; 13 more
- RPGRIP1: enables, IPI with NPHP4 (occurs in cytoplasm) PMID:16339905; IPI with NPHP4 PMID:21224891; IPI with SPATA7 PMID:25398945; IPI with MAGEB2 PMID:25416956; 26 more
- KDELR1: enables, IPI with KRT34 PMID:32296183; IPI with DLG2 PMID:32296183; IPI with DLG3 PMID:32296183
- ZFY: enables, IPI with L3MBTL2 PMID:26871637; IPI with L3MBTL2 PMID:32296183; IPI with KAT14 PMID:32296183; IPI with DMRT3 PMID:32296183
- LILRA1: enables, IPI with IFNGR1 PMID:32822567
- GRIA3: enables, IPI with GRID2IP PMID:36115835; IPI with MPDZ PMID:36115835; IPI with DLG4 PMID:36115835; IPI with APBA1 PMID:36115835; 16 more
- SMAD5: enables, IPI with SMURF2 PMID:15231748; IPI with LEMD3 PMID:15647271; IPI with DDX5 PMID:18548003; IPI with DROSHA PMID:18548003; 7 more
- CD34: enables, IPI with AGR2 PMID:32296183
- S100A7: enables, IPI with RANBP9 PMID:12421467; IPI with FABP5 PMID:12839573; IPI with UniProtKB:Q5SY68 PMID:32296183; IPI with CLVS2 PMID:32296183
- OR2AG1: enables, IPI with MPDZ PMID:19909339
- GNMT: enables, IPI with ARRB1 PMID:16189514; IPI with ARRB1 PMID:21988832; IPI with GNMT PMID:26871637; IPI with ARRB1 PMID:26871637; 15 more
- GPX4: enables, IPI with ZP3 PMID:23355646; IPI with ZP2 PMID:23355646; IPI with ZP4 PMID:23355646
- RPL19: enables, IPI with TERF1 PMID:21044950; IPI with UniProtKB:P19712-PRO_0000038050 PMID:24965446; IPI with HTT PMID:32814053; IPI with ATXN1 PMID:32814053; 1 more
- ZIC3: enables, IPI with GLI3 PMID:17764085; IPI with UniProtKB:O35345 PMID:18716025; IPI with UniProtKB:Q60960 PMID:18716025
- SECISBP2L: enables, IPI with DYNLL2 PMID:25416956; IPI with DYNLL2 PMID:33961781; IPI with DYNLL2 PMID:40205054
- NIBAN1: enables, IPI with NPM1 PMID:22510990; IPI with AKT1 PMID:22510990; IPI with FHL2 PMID:25416956; IPI with FHL2 PMID:32296183; 1 more
- SLC16A10: enables, IPI with FUNDC2 PMID:32296183; IPI with TMEM14B PMID:32296183; IPI with INSIG2 PMID:32296183
- GPRASP1: enables, IPI with OPRD1 PMID:15086532; IPI with BECN2 PMID:23954414
- RBM45: enables, IPI with TRAF1 PMID:25416956; IPI with TXN2 PMID:25416956; IPI with FANCL PMID:25416956; IPI with MEMO1 PMID:25416956; 14 more
- GDF11: enables, IPI with WFIKKN2 PMID:18596030; IPI with WFIKKN1 PMID:18596030; IPI with ACVR2B PMID:21054789; IPI with FST PMID:28257634; 1 more
- STAR: enables, IPI with MAGEA11 PMID:25416956; IPI with MAGEA11 PMID:25910212; IPI with MAGEA11 PMID:26871637; IPI with SMPD2 PMID:32296183; 7 more
- REDIC1: enables, IPI with DYNLL2 PMID:25416956; IPI with DYNLL2 PMID:31515488; IPI with TNPO2 PMID:32296183; IPI with LMO4 PMID:32296183; 2 more
- SUCNR1: enables, IPI with TMEM14B PMID:32296183; IPI with LAMP2 PMID:32814053; IPI with SH3GLB1 PMID:32814053
- SRSF3: enables, IPI with UniProtKB:Q9JKL7 PMID:14559993; IPI with CPSF6 PMID:15169763; IPI with NXF1 PMID:17036044; IPI with PCBP2 PMID:17183366; 33 more
- PYROXD1: enables, IPI with UPRT PMID:16189514; IPI with UPRT PMID:25416956; IPI with UPRT PMID:31515488; IPI with UPRT PMID:32296183
- PLIN5: enables, IPI with ABHD5 PMID:32296183
- DHCR7: enables, IPI with DHCR24 PMID:25637936; IPI with TMEM147 PMID:32694168
- TACR1: enables, IPI with TAC1 PMID:12716968; IPI with TAC4, TAC4 PMID:12716968; IPI with UniProtKB:Q99N14 PMID:12716968; IPI with GRK2 PMID:17986524; 4 more
- RPLP2: enables, IPI with RPLP1 PMID:22135285
- VANGL1: enables, IPI with CD82 PMID:15205336; IPI with CREB3 PMID:25910212; IPI with PTPN3 PMID:27880917; IPI with PTPN3 PMID:28330616; 29 more
- KLHDC7A: enables, IPI with GRID2IP PMID:36115835; IPI with MPDZ PMID:36115835; IPI with TJP1 PMID:36115835; IPI with DLG1 PMID:36115835; 15 more
- FAM169A (family with sequence similarity 169 member A): enables, IPI with LMNB1 PMID:32296183; IPI with MTMR9 PMID:32296183
- PDYN: enables, IPI with LCN1 PMID:28514442; IPI with LCN1 PMID:33961781
- TIAM1: enables, IPI with PARD3 PMID:17053785; IPI with UniProtKB:P54763 PMID:17440041; IPI with CASK PMID:21763699; IPI with UniProtKB:Q60838 (occurs in cytosol) PMID:23109420; 37 more
- CCL28: enables, IPI with DDI1 PMID:21516116; IPI with PSMA3 PMID:25416956; IPI with DDI1 PMID:25416956; IPI with STUB1 PMID:25416956; 12 more
- SLC28A3: enables, IPI with LGALS4 (occurs in apical plasma membrane) PMID:26481311
- DCP1A: enables, IPI with DCP2 PMID:12417715; IPI with UPF1 (occurs in P-body) PMID:12417715; IPI with YWHAZ PMID:15161933; IPI with DCP2 PMID:15231747; 73 more
- TRPM1: enables, IPI with FXR1 PMID:32296183; IPI with GRID2IP PMID:36115835; IPI with MPDZ PMID:36115835; IPI with APBA1 PMID:36115835; 17 more
- PAX6: enables, IPI with UniProtKB:P63168 PMID:16098226; IPI with HOMER3 PMID:16098226; IPI with UniProtKB:P63166 PMID:21084637; IPI with UniProtKB:A0A384ME25 PMID:32296183; 93 more
- ASPG: enables, IPI with USP2 PMID:32296183; IPI with CEACAM6 PMID:32296183; IPI with GSDMD PMID:32296183; IPI with TMEM115 PMID:32296183; 7 more
- CEACAM3: enables, IPI with UniProtKB:Q04883 PMID:27442026; IPI with UniProtKB:Q04884 PMID:27442026; IPI with PMP22 PMID:32296183; IPI with CNIH3 PMID:32296183; 2 more
- JPH3: enables, IPI with KRTAP10-8 PMID:32296183; IPI with UniProtKB:A0A1B0GWI1 PMID:32814053; IPI with MYBPHL PMID:32814053; IPI with MRTFA PMID:32814053; 199 more
- ZNF174: enables, IPI with ZSCAN32 PMID:20211142; IPI with ZNF24 PMID:28514442; IPI with ZSCAN22 PMID:32296183; IPI with ZNF24 PMID:32296183; 3 more
